# erythrocyte differentiation

Organism: Sus scrofa
Source: Gene Ontology annotations
Aspect: biological process
Evidence codes: IBA biological aspect of ancestor; IEA electronic annotation; ISS sequence or structural similarity

The process in which a myeloid precursor cell acquires specializes features of an erythrocyte.

Genes annotated directly (10):
- AHSP (alpha hemoglobin stabilizing protein): involved in, IEA; IBA
- ATP5IF1 (ATP synthase inhibitory factor subunit 1): involved in, ISS; IBA
- CASP3 (caspase 3): involved in, IBA; IEA
- CDIN1 (CDAN1 interacting nuclease 1): involved in, IBA; IEA
- EPO (erythropoietin): involved in, ISS; IBA; IEA
- FLVCR1 (FLVCR choline and heme transporter 1): involved in, IBA; IEA
- JAK2 (Janus kinase 2): involved in, ISS; IBA; IEA
- KIT (KIT proto-oncogene, receptor tyrosine kinase): involved in, ISS
- SELENOW (selenoprotein W): involved in, IBA
- ZFPM1 (zinc finger protein, FOG family member 1): involved in, IBA

Genes annotated directly: involved in, IEA (19):
ALAS2, DYRK3, GATA1, HCLS1, HSPA9, IKZF1, KCNQ1, KMT2E, MFHAS1, MIMS2, MPIG6B, RACGAP1, RCOR1, RPS14, SLC1A5, SLC25A38, SLC25A5, TAL1, UFL1

Further genes annotated to more specific terms (23):
A0A287BS91 MED1 TENT4B F1RII5 SMIM1 HBB DMTN LYAR ABCB10 SH2B3 HBM P02009 HBQ1 CEBPG HBE1 ZBTB7A LOC110259958 TSPO2 HBZ P04246 HBA PLEK2 NEMP1

Identifier: GO:0030218
Synonyms: erythrocyte cell differentiation; erythropoiesis; RBC differentiation; red blood cell differentiation
Parent terms: is a myeloid cell differentiation; part of erythrocyte homeostasis
Child terms with annotated genes: enucleate erythrocyte differentiation (4); nucleate erythrocyte differentiation (1); erythrocyte development (22)
